peptidyl-serine dephosphorylation (GO:0070262)
Rattus norvegicus, miEAA, GO Annotations indirect mature

microRNAs (1):
rno-miR-499-5p
